# CARDIOVASCULAR SYSTEM

Organism: Homo sapiens
Source: Enrichr library TISSUES Curated 2025
Set type: genes or proteins expressed in a tissue or cell type
Resource: https://tissues.jensenlab.org/Search

Genes (903):
VWF, TBXA2R, ITGA2, NDUFB3, HSF4, BCAR3, ECE1, NACA, CLCN5, PDLIM7, MLIP, UGT2B4, DROSHA, ACOT11, KCNN2, STOML2, SERPINA12, PHF10, HDAC8, PLTP, MINDY3, HPSE2, XRCC6, PAXBP1, AFM,
PTPN20, SLC12A9, ABCC8, SOD2, DENR, AMPD1, GJA1, CTNNBL1, NLRP10, ATRIP, IFT70B, FLNC, FBN2, SAP30L, TCERG1, CACNB1, CCL26, ENOPH1, TNFRSF25, KCNE5, OBSL1, NDUFA2, PPFIA2, TWSG1, DYNC1LI1,
FGA, EFHD1, TRAPPC2L, POGK, SHROOM3, SPAM1, UNC45B, TYW3, EIF4A3, CHCHD7, THEM5, MTTP, ITGB1, ETF1, SYNE1, MCFD2, EIF4A1, TPM1, XIRP2, MEF2D, TMEM204, SEPTIN5, SUMO2, PFKFB2, DGCR8,
APAF1, CDC5L, CORIN, ZNF419, ASPSCR1, VKORC1, MAT2B, SCN5A, SYNE2, TIMM8B, PLA2G2F, ASPN, MAPK12, FHL2, CXCL17, COX8A, RASD2, TECRL, EDAR, AK9, DEPTOR, SCN1B, PPFIA4, ELP5, SLC8A1,
GPAT2, DNAJC13, POMP, ATP5IF1, PAQR9, CELF2, SELENBP1, RAMP2, PDE1A, RPL3L, TNNI3, PHGDH, HDX, CES1, TIMP4, GNS, MYCBP2, TRIAP1, IDS, NRDC, ZCCHC9, NR3C2, AADAC, PROCR, DTNA,
FAR2, SLC25A3, TLL1, CFLAR, COX5A, ADPGK, TXNDC17, MTIF2, RIPK3, LIPG, LAS1L, CYYR1, LAMC1, NDOR1, LRR1, UFD1, PARP6, CPEB1, SKIL, FBXO9, HCN2, ZNF841, UNC50, ABRA, GPR84,
ZNF71, CALD1, MCOLN1, SNTA1, ITGA10, MYOF, FOSL2, NPRL3, CYP26B1, NR4A3, SCN7A, UPF2, TTR, ARHGAP17, ANKRD2, P2RY2, JAG2, ARMCX1, INTS4, PITPNM2, CDH13, MYOCD, LRP10, CHST2, PSMD3,
SACK1B, GRHPR, PRKAA2, PLCG1, ZC3H15, KCNJ12, SLC40A1, MLYCD, TNFAIP8, SMYD1, FBF1, LIN9, ESRRB, FGF16, MBD4, CDH5, APP, VIM, UBXN7, TGM2, ALPK2, MIPOL1, AP4E1, CD320, FAM124B,
LANCL3, NOD1, LHPP, DPF3, NPEPL1, VAPB, ANGPTL2, SMCO1, DECR1, MRPL1, PLCD1, TRPV4, ATP2B4, HSPB7, VPS35L, VPS41, GLT8D1, PTPRA, FABP3, SLMAP, UBE2G2, HSPD1, SLC4A7, FYCO1, SCARF1,
ITGAV, PRXL2A, TP53INP2, SPRY4, MYL9, KCNE2, ENSA, PLXDC1, ZNF436, ANP32E, PCK1, ANGPTL4, RYR2, TRDMT1, WWTR1, GIMAP4, CASQ1, KCNQ1, SGCA, S100A4, ADH1A, RAB6A, CLEC11A, UPF1, ADGRG6,
PTGS2, UBAC1, KLF6, FN1, AKAP12, FKBP1B, TGDS, TBC1D8, ARHGAP26, CSTF2T, NAA15, HECW2, PROM1, S1PR1, S100A1, AMT, NIPSNAP3B, APOL2, TDRKH, CLCN3, IL15, UBR5, CALCRL, AEBP1, GARRE1,
NDUFA11, PTX3, FLNB, CFH, PHLDB2, CACNB2, CDK20, PPP1R14A, PRKRA, UNC45A, SPOP, FOCAD, NUDC, YWHAG, MED6, UQCR10, SLC27A4, SIRT6, INPP5J, NDST1, CH25H, ZNF528, CTHRC1, NNT, CRISPLD1,
AGER, FPR2, QPCT, USP21, GCNA, MAVS, PPP3CC, ADORA3, DEFA4, APOBEC2, ABI1, PLA2G15, TBC1D8B, EIF3L, TRIM55, TCEANC, KCNJ5, PCYOX1, ADSS1, NEBL, CD109, SLC16A1, DGKZ, ANKRD35, POLR2M,
HM13, ADCY5, ADRB2, AMPD3, PRICKLE3, PXDNL, ARSK, DPP8, P4HA3, HSPA4L, GPR87, VPS4A, PGR, HADHB, LTBP4, PDLIM5, TMEM126B, HCN4, ABLIM2, ANGPTL1, MMP10, CD163L1, DIAPH1, SUPT3H, ADORA1,
PPP4R3A, RILPL1, SCFD2, PDE4DIP, ABLIM3, GPBP1, PCOLCE, STX5, RGL3, FOSL1, COG6, GMEB1, HSPB3, PLA2G4E, GPRASP1, CCL13, NOTCH4, MAP2K7, EGLN3, SYNPO2L, TMEM182, MEF2A, NRXN3, GAS2, CASZ1,
GATA6, JAG1, GLRB, SEC23IP, TWF2, NT5C1A, MEMO1, MEOX2, ANXA2, EXO5, VCAN, LAMA4, PYDC1, CCDC47, GGPS1, DENND1A, FOXD4L1, NUB1, G3BP1, TSC22D3, FXYD1, PDSS1, HID1, MRPS10, CDC42EP2,
SAMD4B, RNF103-CHMP3, TMC3, FGF12, DCAF6, RRAS2, NOX4, SH3BGRL, CDC42EP3, STOML1, KCND1, CPT1B, COPB1, BPGM, ANKAR, SLC30A5, ZNF880, CA3, RXRG, SLBP, SCN2B, LPAR6, ANGPT2, ESM1, RPL5,
SMIM44, KIF20A, IDH3A, FGD6, DHRS9, MAP4, ARL14EP, PLA2G4F, KIF7, EIF2S3, ANTXR2, RBP1, KCNE4, DIMT1, HSP90AA1, ZMYM1, CAVIN4, MYOT, KCNA5, DNASE1L1, NCKIPSD, HSDL2, VCAM1, SDHA, CHST1,
BDH1, DCBLD2, EIF1AY, DAND5, XIAP, CCL23, NDRG4, EMCN, KCNMB1, PTPRG, CDKL3, AGAP2, KCND3, MYL2, STON1, SGCE, IDH2, COQ6, ADRA1A, MRPS31, NRXN1, MYEF2, GSTA4, COX7B, TOMM40L,
PSMC6, HTR4, FAM9C, TF, MYBPC3, COL5A3, SFRP1, CRNKL1, WDR89, KCNK2, COX7C, UQCRQ, NSUN3, NMRK2, P2RX3, IL33, TRRAP, CYP4X1, ATP6V1D, ACE2, GSTM1, MAP7D1, TCTN1, TNFAIP1, BPI,
IFITM3, VIPR2, CASQ2, KCNIP2, SPTAN1, MYLK, ERN1, ABCF3, DARS1, KCNA4, TFF3, HHATL, F13B, SP8, ADD2, MYL3, CD8A, KDSR, PTPN14, VIRMA, WDR41, RPS27, ISCU, POLR2E, TTC4,
HEXIM1, RADIL, PDE3A, CSRNP2, ITGB1BP2, LRRFIP1, ZRANB1, SARAF, PDE4D, APCDD1L, DOCK5, SNX25, KCNK3, BZW2, MFSD1, CD74, A2M, KLHDC1, CRYGS, HSPBP1, SLC14A1, FUZ, CIBAR2, OXCT1, KLHL40,
CACNA1C, HIF3A, MIA3, POLI, MRPS15, PGAP6, CMA1, FBXO7, WDR26, CTF1, ICE2, ITGA11, NRN1, CAMK2D, GAPDH, GP1BA, BMAL2, SNN, ZNF438, GGA3, PSMD11, HTRA3, WDR72, CPSF6, PLIN5,
TSC2, NDUFA6, PPP1R2, LDAF1, IDH3G, MRPS18B, CDK5RAP3, PTGIS, FDFT1, SSR2, SLC16A11, MXD3, TXNRD2, SMAD7, NDRG1, ABLIM1, CREM, NME6, ACE, TOGARAM2, PALLD, ZKSCAN2, GGA1, MPDU1, DNAJB6,
PRKG2, ARMC8, METAP2, EGLN1, MB, PPP1R12B, WASHC4, CHORDC1, IDH3B, ECSCR, XRCC5, SLC6A8, CATSPERT, CKMT2, KCNJ2, STYX, CFAP161, COX7A2, MYZAP, EIF3K, RCOR3, RABL3, AP2M1, LMOD3, POLA2,
SELE, LIN37, EIF2A, AP3B1, IKBKB, LGMN, SCFD1, APBB2, MEDAG, PODXL, ADH1C, UVRAG, VCL, GPAA1, NSDHL, MAP3K20, CNRIP1, ATP5F1A, DDR2, PEA15, HYOU1, SORBS2, BATF2, DPF2, ZFP28,
PDIA3, ISM2, APOA1, NR1H3, ARL4A, AP3D1, RASAL2, XIRP1, POLR1A, SULT1C4, ACACB, LIPF, JAM2, PRRC1, SLC17A8, CRIP2, MCCC1, TEAD4, WDR6, TTC23, ACADM, PPP2R5D, CXCL12, CACNA1H, P2RY13,
MMRN1, ZNF580, SCAPER, PDE1C, PPP1R1C, COX7A1, CDC50B, BCAT2, MCAM, SLC24A1, ERGIC2, VLDLR, RCAN1, NXPE3, BCO2, NR4A1, NCOA1, ZNF540, OSTF1, UBR1, MAPKAPK3, SAMD1, FOXD4, KCNA7, CAMTA1,
ZNF415, CNN2, RUVBL1, ATG4C, ZNF366, CNN1, FGF5, CYGB, FSD2, RANBP1, TUFM, TNS1, PDZD11, HAND1, SLC2A11, ATP5F1C, COQ9, ADCY9, YIPF5, AKT1S1, KLHL38, SLC13A4, KCTD10, EVC, TRIM26,
ZNF425, ANGPTL5, PPP1R1A, GNPDA2, KCNAB1, CCDC141, LRRC10, HOPX, TACC2, BRWD1, GET1, TOM1, GFM2, PLCE1, E2F6, SLC4A3, KAT8, CHUK, GATA4, TRIM63, TRMT1L, MFN1, ZUP1, PDLIM3, CSRP3,
LRRC25, KLF7, HERC6, INPP5F, ABHD18, HHIP, TAGLN, NFXL1, SAMD9, ATP7A, ITPR2, SLC25A12, ATP6V1H, LDHD, NDUFC1, NKX2-5, TMEM143, ORMDL2, GATA2, ITGA7, SHROOM4, PPA1, POGLUT2, MRPL39, MTFR1L,
SECISBP2L, CHRND, PGM2, DISC1, FADD, TNFAIP2, PDHB, AKR1B10, LSMEM2, ASPH, RHAG, PPARG, C1GALT1C1, MIB2, ELOA, SCD5, CCL18, S100PBP, APOL3, POU5F1, CLCN2, CCL28, FIBP, EPB41L2, THBS1,
MYOC, SLC9A1, KCNMA1, MEF2B, FKBP5, COX4I1, STUB1, ATP5PO, ZNF211, ANGPT4, SYT15, CBY1, SOX5, TCEAL6, AGAP3, IRAK2, SLC5A1, IVD, SERPING1, YWHAE, SELENOP, PYGO1, SLC29A2, ATP6AP2, CXCR3,
DCAF16, THAP6, MSTO1, COMMD6, NOB1, RPL39, CSGALNACT2, CPQ, CCN2, HERPUD1, CS, AGAP1, ACYP2, CRYAB, THBS4, RCAN3, COQ5, CNOT2, DMPK, MS4A6A, CCT7, SMOC2, PDLIM1, POFUT1, ESS2,
ICAM2, AHCTF1, GLB1L2, TNNT2, RORA, SLC10A7, PDGFD, RIPK2, CLCN6, ARID2, EIF3M, SCPEP1, RIPK1, HAX1, PNPLA8, KCNH2, ADAMTS1, CDCA8, NDUFB5, PUM1, LMBRD1, SMTN, PER1, DGKE, OTOGL,
UCKL1, FZD4, ZNF644, CSRP2, TJP2, NREP, HMG20B, CD34, OBSCN, CHPT1, MORF4L1, GHRL, PTAFR, HILPDA, NOTCH1, HEY2, CEP152, SPATS2L, MYL7, ZNF641, ZBTB16, CYCS, C1QTNF3, SLC4A4, ATP13A3,
PLOD2, ZKSCAN4, NAP1L3
